Organism: Homo sapiens
Source: Enrichr library lncHUB lncRNA Co-Expression
Set type: genes whose expression correlates most with the named gene across public RNA-seq samples
Resource: https://amp.pharm.mssm.edu/lnchub/

Genes (100):
- CAVIN4 (caveolae associated protein 4)
- MYL3 (myosin light chain 3)
- TCAP (titin-cap)
- MYH7 (myosin heavy chain 7)
- ACTN3 (actinin alpha 3)
- KLHL40 (kelch like family member 40)
- TNNC1 (troponin C1, slow skeletal and cardiac type)
- MYH6 (myosin heavy chain 6)
- CSRP3 (cysteine and glycine rich protein 3)
- SLN (sarcolipin)
- MYOZ2 (myozenin 2)
- MYOT (myotilin)
- RPL3L (ribosomal protein L3 like)
- HRC (histidine rich calcium binding protein)
- TNNT1 (troponin T1, slow skeletal type)
- TRDN (triadin)
- CMYA5 (cardiomyopathy associated 5)
- CA3 (carbonic anhydrase 3)
- PPP1R3A (protein phosphatase 1 regulatory subunit 3A)
- MYBPC1 (myosin binding protein C1)
- AGBL1 (AGBL carboxypeptidase 1)
- LRRC30 (leucine rich repeat containing 30)
- TNNT3 (troponin T3, fast skeletal type)
- FBP2 (fructose-bisphosphatase 2)
- LMOD3 (leiomodin 3)
- KBTBD13 (kelch repeat and BTB domain containing 13)
- ASB12 (ankyrin repeat and SOCS box containing 12)
- KLHL33 (kelch like family member 33)
- CASQ1 (calsequestrin 1)
- MYOZ3 (myozenin 3)
- MYADML2 (myeloid associated differentiation marker like 2)
- TMOD4 (tropomodulin 4)
- FGF6 (fibroblast growth factor 6)
- UCP3 (uncoupling protein 3)
- LMOD2 (leiomodin 2)
- FITM1 (fat storage inducing transmembrane protein 1)
- MYBPC2 (myosin binding protein C2)
- TMEM182 (transmembrane protein 182)
- SMTNL1 (smoothelin like 1)
- ACTA1 (actin alpha 1, skeletal muscle)
- ANKRD39 (ankyrin repeat domain 39)
- ABRA (actin binding Rho activating protein)
- CAV3 (caveolin 3)
- PRKAG3 (protein kinase AMP-activated non-catalytic subunit gamma 3)
- STRIT1 (small transmembrane regulator of ion transport 1)
- MYL2 (myosin light chain 2)
- C4orf54 (chromosome 4 open reading frame 54)
- MYF6 (myogenic factor 6)
- CACNA1S (calcium voltage-gated channel subunit alpha1 S)
- STAC3 (SH3 and cysteine rich domain 3)
- APOBEC2 (apolipoprotein B mRNA editing enzyme catalytic subunit 2)
- LDB3 (LIM domain binding 3)
- C10orf71 (chromosome 10 open reading frame 71)
- MYH2 (myosin heavy chain 2)
- NEB (nebulin)
- TNNC2 (troponin C2, fast skeletal type)
- MYLK2 (myosin light chain kinase 2)
- TTN (titin)
- AMPD1 (adenosine monophosphate deaminase 1)
- FBXO40 (F-box protein 40)
- XIRP1 (xin actin binding repeat containing 1)
- ANKRD23 (ankyrin repeat domain 23)
- UNC45B (unc-45 myosin chaperone B)
- DUSP13B (dual specificity phosphatase 13B)
- MYOM2 (myomesin 2)
- DHRS7C (dehydrogenase/reductase 7C)
- MYO18B (myosin XVIIIB)
- KLHL41 (kelch like family member 41)
- TNNI2 (troponin I2, fast skeletal type)
- MYOM1 (myomesin 1)
- KCNA7 (potassium voltage-gated channel subfamily A member 7)
- SYPL2 (synaptophysin like 2)
- XIRP2 (xin actin binding repeat containing 2)
- FSD2 (fibronectin type III and SPRY domain containing 2)
- FEM1A (fem-1 homolog A)
- SMYD1 (SET and MYND domain containing 1)
- ATP2A1 (ATPase sarcoplasmic/endoplasmic reticulum Ca2+ transporting 1)
- YIPF7 (Yip1 domain family member 7)
- ART1 (ADP-ribosyltransferase 1)
- COX6A2 (cytochrome c oxidase subunit 6A2)
- SRL (sarcalumenin)
- MYPN (myopalladin)
- PPP1R27 (protein phosphatase 1 regulatory subunit 27)
- TXLNB (taxilin beta)
- ASB15 (ankyrin repeat and SOCS box containing 15)
- CACNG1 (calcium voltage-gated channel auxiliary subunit gamma 1)
- TNNI1 (troponin I1, slow skeletal type)
- CKM (creatine kinase, M-type)
- ACTN2 (actinin alpha 2)
- NRAP (nebulin related anchoring protein)
- KLHL31 (kelch like family member 31)
- DUSP29 (dual specificity phosphatase 29)
- MYL1 (myosin light chain 1)
- SMPX (small muscle protein X-linked)
- MYOZ1 (myozenin 1)
- MSS51 (MSS51 mitochondrial translational activator)
- MB (myoglobin)
- MYH13 (myosin heavy chain 13)
- SMCO1 (single-pass membrane protein with coiled-coil domains 1)
- TRIM54 (tripartite motif containing 54)

Set: LINC01405
